# HMGN3

Organism: Homo sapiens
Source: miEAA, miRTarBase mature

microRNAs (15):
hsa-miR-190a-3p, hsa-miR-208a-5p, hsa-miR-208b-5p, hsa-miR-2681-5p, hsa-miR-3177-5p, hsa-miR-374b-3p, hsa-miR-4524a-5p, hsa-miR-4524b-5p, hsa-miR-4661-5p, hsa-miR-493-5p, hsa-miR-5011-5p, hsa-miR-511-3p, hsa-miR-5580-3p, hsa-miR-574-5p, hsa-miR-6867-5p
